cuticle integrity variant
Caenorhabditis elegans, WormBase phenotype annotations

The physical strength or function of the cuticle varies from that observed for control animals.

Identifier: WBPhenotype:0001211
Parent terms: is a cuticle physiology variant
Child terms with annotated genes: cuticle integrity decreased (34)

Genes whose perturbation gives this phenotype (15):
- glf-1 (Amine oxidase domain-containing protein): (allele) WBPaper00035194
- tni-3 (Troponin I 3): (RNAi) WBPaper00025009
- 21ur-15611 (ncRNA): (allele) WBPaper00035194
- grh-1 (GRHL1/CP2 C-terminal domain-containing protein;Grainyhead-like protein 1 homolog;Grh/CP2 DB domain-containing protein): (RNAi) WBPaper00006017
- sec-23 (Protein transport protein SEC23): (RNAi) WBPaper00006236
- nsun-1 (26S rRNA (cytosine-C(5))-methyltransferase nsun-1): (RNAi) WBPaper00060738
- acs-20 (long-chain-fatty-acid--CoA ligase): (allele) WBPaper00035868
- 21ur-8828 (ncRNA): (allele) WBPaper00035194
- lpr-3 (Lipocalin domain-containing protein): (allele) WBPaper00052963
- cuti-1 (Protein cuti-1): (RNAi) WBPaper00033062
- acs-22 (Very long-chain fatty acid transport protein;long-chain-fatty-acid--CoA ligase): (allele) WBPaper00035868
- mlt-10 (Molting protein mlt-10): (allele) WBPaper00036066
- unc-27 (Troponin I 2): (RNAi) WBPaper00025009
- W07E6.5 (G_PROTEIN_RECEP_F2_4 domain-containing protein): (RNAi) WBPaper00060738
- tni-1 (Troponin I 1): (RNAi) WBPaper00025009

Further genes annotated to more specific terms (31):
bah-1 bah-2 blmp-1 bus-1 bus-10 bus-12 bus-16 bus-17 bus-18 bus-2 bus-4 bus-5 bus-8B ceh-60 dapk-1 dpy-10 dpy-7 dpy-8 dpy-9 gcp-2.2 gmap-1 lir-1 pdtf-1 pst-1 ptr-15
rml-3 sin-3 sma-6 srf-10 srf-3 T14B4.19
